Thyroid carcinoma
Homo sapiens, Human Phenotype Ontology gene annotations

The presence of a carcinoma of the thyroid gland.

Identifier: HP:0002890
Parent terms: is a Neoplasm of the thyroid gland
Child terms with annotated genes: Medullary thyroid carcinoma (5); Papillary thyroid carcinoma (24); Follicular thyroid carcinoma (10); Non-medullary thyroid carcinoma (6)

Genes with this phenotype in their diseases (25):
- AKT1 (AKT serine/threonine kinase 1): Cowden syndrome 6 (OMIM:615109, 1/2)
- BMPR1A (bone morphogenetic protein receptor type 1A): Hereditary mixed polyposis syndrome (ORPHA:157794, very rare)
- CASP10 (caspase 10): Autoimmune lymphoproliferative syndrome (ORPHA:3261, very rare)
- CDC73 (cell division cycle 73): Parathyroid carcinoma (ORPHA:143, very rare); Hyperparathyroidism-jaw tumor syndrome (ORPHA:99880, very rare)
- CDKN1B (cyclin dependent kinase inhibitor 1B): Multiple endocrine neoplasia type 1 (ORPHA:652, occasional)
- CDKN2A (cyclin dependent kinase inhibitor 2A): Li-Fraumeni syndrome (ORPHA:524, very rare)
- CDKN2B (cyclin dependent kinase inhibitor 2B): Multiple endocrine neoplasia type 1 (ORPHA:652, occasional)
- CHEK2 (checkpoint kinase 2): Li-Fraumeni syndrome (ORPHA:524, very rare)
- DICER1 (dicer 1, ribonuclease III): Familial multinodular goiter (ORPHA:276399, very rare)
- FAS (Fas cell surface death receptor): Autoimmune lymphoproliferative syndrome (ORPHA:3261, very rare)
- FASLG (Fas ligand): Autoimmune lymphoproliferative syndrome (ORPHA:3261, very rare)
- FOXI1 (forkhead box I1): Pendred syndrome (ORPHA:705, occasional); Pendred syndrome (OMIM:274600)
- GREM1 (gremlin 1, DAN family BMP antagonist): Hereditary mixed polyposis syndrome (ORPHA:157794, very rare)
- HEPACAM (hepatic and glial cell adhesion molecule): Macrocephaly-intellectual disability-autism syndrome (ORPHA:210548, very rare)
- KCNJ10 (potassium inwardly rectifying channel subfamily J member 10): Pendred syndrome (ORPHA:705, occasional); Pendred syndrome (OMIM:274600)
- KEAP1 (kelch like ECH associated protein 1): Familial multinodular goiter (ORPHA:276399, very rare)
- MDM2 (MDM2 proto-oncogene): Li-Fraumeni syndrome (ORPHA:524, very rare)
- MEN1 (menin 1): Multiple endocrine neoplasia type 1 (ORPHA:652, occasional)
- PDE11A (phosphodiesterase 11A): Carney complex (ORPHA:1359, very rare)
- PRKAR1A (protein kinase cAMP-dependent type I regulatory subunit alpha): Carney complex, type 1 (OMIM:160980); Carney complex (ORPHA:1359, very rare)
- PTEN (phosphatase and tensin homolog): Macrocephaly-intellectual disability-autism syndrome (ORPHA:210548, very rare); Bannayan-Riley-Ruvalcaba syndrome (ORPHA:109, occasional)
- SLC26A4 (solute carrier family 26 member 4): Pendred syndrome (ORPHA:705, occasional); Pendred syndrome (OMIM:274600)
- TG (thyroglobulin): thyroid dyshormonogenesis 3 (OMIM:274700)
- TP53 (tumor protein p53): Li-Fraumeni syndrome (ORPHA:524, very rare)
- WRN (WRN RecQ like helicase): Werner syndrome (ORPHA:902, occasional)

Further genes annotated to more specific terms (26):
- PRDM10 (PR/SET domain 10)
- ARID2 (AT-rich interaction domain 2)
- MINPP1 (multiple inositol-polyphosphate phosphatase 1)
- ARID1B (AT-rich interaction domain 1B)
- SOX4 (SRY-box transcription factor 4)
- RET (ret proto-oncogene)
- DPF2 (double PHD fingers 2)
- FLCN (folliculin)
- SMARCC2 (SWI/SNF related BAF chromatin remodeling complex subunit C2)
- SMARCD1 (SWI/SNF related BAF chromatin remodeling complex subunit D1)
- NF1 (neurofibromin 1)
- JAG1 (jagged canonical Notch ligand 1)
- SMARCA4 (SWI/SNF related BAF chromatin remodeling complex subunit ATPase 4)
- SRGAP1 (SLIT-ROBO Rho GTPase activating protein 1)
- SMARCE1 (SWI/SNF related BAF chromatin remodeling complex subunit E1)
- NKX2-1 (NK2 homeobox 1)
- SEC23B (SEC23 homolog B, COPII component)
- APC (APC regulator of Wnt signaling pathway)
- ARID1A (AT-rich interaction domain 1A)
- NTRK1 (neurotrophic receptor tyrosine kinase 1)
- SOX11 (SRY-box transcription factor 11)
- FOXE1 (forkhead box E1)
- HRAS (HRas proto-oncogene, GTPase)
- NRAS (NRAS proto-oncogene, GTPase)
- HABP2 (hyaluronan binding protein 2)
- SMARCB1 (SWI/SNF related BAF chromatin remodeling complex subunit B1)
